# GATA1 K562 HG19

Organism: Homo sapiens
Source: ChEA3, ENCODE ChIP-seq library
Content: genes bound by the factor in one ENCODE ChIP-seq experiment

Putative targets (662):
MIR557, PDGFB, CEBPE, CCDC43, CS, CDH17, PKHD1L1, CFAP221, KLHDC8B, LATS1, SLC25A51, POLR3B, MNMIP1, MRGPRE, UTP25, MIR4256, SFRP5, FAM117A, TMPPE, ARV1, C8G, IVNS1ABP, MIR1207, YTHDF1, VPS13A,
PRKAB1, RABEP2, PCGF5, CA14, CCR2, COX7C, POGK, ADAR, PABIR3, MIR1205, IFI16, KLF1, SLC22A13, ZNF670-ZNF695, CSK, ANTKMT, LINC00273, TXN2, CTSH, SLC36A1, GPN2, AKT1S1, DHRS7B, MIR200C, ABCC5,
GLCE, PLSCR2, RNF217, DCAF7, EPOR, SERPIND1, PHLDA1, LRRC71, CPQ, MIR1234, EFHC2, PLEKHG6, ELOVL1, SYCN, AGPAT1, TEX15, GALC, FTH1, CHPT1, FCHSD2, MYO18A, GLG1, SLC18A2, HOXB9, MIR648,
PPP1R14D, SPAG17, FOXO3, SNAI3, GZF1, ZBTB8A, HTRA2, RFX1, RIPOR3, SPMIP8, HMX3, GATA1, POLR2G, ARMCX4, ART4, CASP10, ZNF219, CELA2B, TCP11L2, CA1, SMG7, RPP25, ARGFXP2, DUSP2, CHM,
ZNF320, DAAM1, IL33R, RRBP1, ADGRD1, TMED4, USP9X, CASS4, SHISA7, NEURL4, TFR2, SLC25A37, GDF2, P2RX6, MIR4252, MIR3918, HBD, RANBP9, KLC2, FUT1, PTMS, SLC26A10P, TAX1BP3, TRIM72, RHCE,
CELA3B, DEDD2, MSTO2P, EBLN3P, FBXW5, NFATC2IP, PCNT, KLHL6, CMAS, MED10, SMG7-AS1, PACRGL, PLK3, ZNF670, FLVCR1-DT, MRPL34, STEAP3, MAPK13, CR1L, HERC1, GADD45G, MTREX, CMKLR1, SPHK1, MIR663B,
UNC13D, UROD, SLC24A1, SPINK4, CLK3, IER5, INSIG1, RELB, FOXO4, TTC13, OSCP1, ABCA7, ST6GALNAC1, ANXA11, UBXN10, C5AR2, RELL1, MOB1B, RAB42, FDFT1, DAP, ARF4, STOML1, FKBP8, HMBS,
ZNF721, SERPINC1, H2AZ2, SLC40A1, EXOG, CNTNAP5, CLN8, KLHL29, MELTF, TMEM87B, CPXM1, PYDC1, ELOF1, AAGAB, HTR5A, DDX41, SLC45A4, LINC00240, ERVFRD-1, PCED1B, HACD1, KEL, AKAP4, MAP3K8, DCUN1D5,
ATP8A2, ACHE, KIF5B, PGC, H2BC15, ASIC4, ANXA4, RNF208, PURG, SUGT1, RHBDD1, RPN2, SERINC3, RAB21, TINAGL1, AMFR, FKBPL, JUN, NIPSNAP3A, TMEM233, PPP1R3C, FAM32A, TRAF4, ABCB10, HDHD2,
FECH, PLD1, DNAJC27, ZC3H14, ZNF202, CYP51A1, HDAC6, TIMM10, SPN, ZAP70, INHA, HLTF, TUT1, MIR4441, CALM2, CISH, H2AC15, KIR3DL3, MSTO1, ZNF556, ALDH1B1, RAB33A, SLC10A4, MIR4736, CIB1,
S100Z, PDZD8, RASAL1, MIR935, BROX, GULP1, CCNDBP1, MATN2, KRT3, ZMYND8, SLC14A1, SLC43A3, ABCF3, PSKH1, NUDT9, TLR6, AP1M1, EPB42, LRTM1, RNASE2, LAPTM4B, EMILIN2, HKDC1, MSRB1, MIR759,
FOS, ZC3H6, SNX16, PRG2, NAA20, ZNF107, EPB41, ABHD8, ZNF563, ZNF425, POLM, ZSCAN31, ESYT1, PIP5K1C, FCMR, CBLL1, MIR4729, CAST, EPAS1, HECTD3, MYH10, MIR4690, TMEM14C, ANPEP, SLC6A13,
SOS1, PITHD1, MAD2L1BP, GYPA, PIKFYVE, MIR141, MIR192, TUBA1B, CIAO3, KIF5A, MTM1, GUSBP2, YIF1B, MTRF1L, MIR194-2, SNAP23, SGIP1, E4F1, GPR146, TNFAIP8, MIR4706, SCFD2, ATG4D, CHCHD2, MYO1C,
HMG20B, CD300LF, CHP1, GLB1, ADAMTS14, KRTAP10-6, MIR4472-2, ITSN2, SOD3, PLAAT3, ATG4C, ZNF79, SLC45A3, DNAJC27-AS1, CDC42EP4, BLCAP, CBFA2T3, SPHK2, PIGG, ETFDH, OAT, DHX29, NPAT, MYL12A, JMJD4,
MAS1, CYTH1, ARL6IP1, FIS1, POU2F2, DDOST, MR1, EPHX2, CMPK2, HEMGN, DMBX1, TRIM58, TSPAN32, MAP1LC3B2, SPRR2A, CNOT7, EXD1, ATP6V1F, GATA6, TLCD4-RWDD3, MICALL2, SLC39A3, NPL, NAA38, CCDC27,
MIR184, CCRL2, TYW3, MAN2A2, RAB3IL1, CELF3, PML, MAPKAPK3, GNB1L, SNAP47, GTF2IRD2B, SAP130, RNF145, PNMT, MTFR1L, GYPB, EHBP1L1, GP6, VPS37A, MIR182, UBE2F-SCLY, CEL, GDF1, GTPBP10, MIR3662,
SSH1, CHPF2, HCAR1, DNAAF5, PALB2, INTS6L, CAB39, ACSM4, MIR4529, SLC4A1, MUL1, LINC01433, NUDT3, SH2B3, VIPR2, ZNF100, CSF3, YPEL3, FAM24B, BBS7, GPR83, AK2, ETFA, LBR, KLHDC7A,
TNFSF9, ARRDC4, TYK2, CFLAR-AS1, YPEL4, PAPPA2, SCRT1, GTPBP2, RMDN1, ICAM4, BTN1A1, SLC6A19, MYORG, TBC1D21, CD58, CEP68, LNPEP, ZNF252P, PRKAR1B, RHOT1, PKD1L2, MIR1260B, ADPRH, CACNA2D4, FDPS,
KLHDC7B, FBXO9, AICDA, SIPA1, TRIM33, MIR4289, TAL1, RCSD1, ZFPM1, PKDCC, ST3GAL5, EDEM1, ARRDC2, TBX6, AIDA, RCBTB2, CHRM1, PLAUR, SNORD105, RHBDD2, SYF2, DHCR24, MST1P2, UCP3, SAYSD1,
MIR335, TNFAIP3, VAPB, MIR218-2, CRIP1, SYNRG, ZNF669, CLCN4, GSTO1, MCU, DCP2, FBLIM1, IQCH, RAC2, SRSF1, AXL, LEO1, BCAT1, CRKL, LDLRAD1, SPATS2, ALKBH8, ALDH2, PNPLA6, CERS1,
AKR1C1, TMCO6, MTO1, GSE1, AQP10, ZSCAN26, GFOD1, TMEM64, TBC1D17, CD59, FCRLB, SLC2A1, ZNF276, AKR1C2, UBE2L3, MPV17L2, TLE2, PLAAT5, WDR74, MIR4766, SLC23A1, DAB2, SNORD15B, EZH1, PTGR2,
OR4N5, CELA2A, RPL18, RPAP1, ADAT1, TMEM72, HNMT, RFESD, SLC60A2, NPPA-AS1, MYEOV, MIR4323, ZNF253, PPOX, YJU2, CAPN1, H4C4, PANX2, ST6GALNAC4, STK40, KRT19, CPOX, SPECC1, HINT1, VWA5A,
TUBB1, BEST1, SH3GL3, SSX2IP, GYPE, ZNF613, PRAM1, PPAN, ANKRD30BL, ALOX12, PSAP, KMT2A, SPI1, CLCN5, PLEKHG5, ZNF526, UBE2F, EMC6, H4C8, EPHB4, NUP153, MMP15, TPRG1L, COX18, AUP1,
CDC27, BTG2, STON2, RNF123, BLVRB, UBALD2, SAE1, MFSD2B, SCN9A, TBX19, JUP, IL9, PLXNB3, SACK1A, CYB5D1, LYL1, STK11, PPAN-P2RY11, SLC38A8, PPP1R15A, EIF2AK1, CD99L2, DIAPH3, CAV2, SAMSN1,
SEC14L4, CERS4, HEXIM1, WRN, SMAD7, RBM39, TNFRSF19, MIR4469, CD164, CREB3L3, TBPL1, MIR663A, GP1BB, RHOH, FGF21, OR52A1, DNAJB2, PRXL2B, NENF, FNBP1L, RDH14, FBLN2, NSD3, APOBEC3C, PCK1,
DCTN5, ZNF398, VSTM5, GADD45A, TRDMT1, ICAM2, MIR202, RRAGA, ATM, MAGEB2, AMHR2, LINC00339, ANKRD45, AQP8, LIPC, MST1, TMEM9, TEAD4, OBSL1, CRYZ, MACC1, STIM2, H1-0, KIF4B, ACSL3,
WNK4, STXBP6, HDDC2, HTR4, INKA1, PKM, HHAT, FLVCR1, TRPS1, SDR9C7, ALKBH7, FPR3
